ZEARALANONE
Homo sapiens, Probes & Drugs

Targets (7):
- ALDH1A1 (aldehyde dehydrogenase 1 family member A1): biochemical pActivity 4.35
- ESR2 (estrogen receptor 2): biochemical pActivity 6.8
- LMNA (lamin A/C): biochemical pActivity 4.55
- AR (androgen receptor): biochemical pActivity 4.69
- HSP90AA1 (heat shock protein 90 alpha family class A member 1): biochemical pActivity 5.66
- HSP90AB1 (heat shock protein 90 alpha family class B member 1): biochemical pActivity 7.05
- RORC (RAR related orphan receptor C): biochemical pActivity 4.45
